Organism: Mus musculus
Source: miEAA, TransmiR Tissues precursor

microRNAs (525):
mmu-mir-6400, mmu-mir-1947, mmu-mir-186, mmu-mir-6403, mmu-mir-7665, mmu-mir-423, mmu-mir-7054, mmu-mir-200a, mmu-mir-3075, mmu-mir-3080, mmu-mir-216c, mmu-mir-486b, mmu-mir-8106, mmu-mir-3068, mmu-mir-1943, mmu-mir-1951, mmu-mir-140, mmu-mir-6236, mmu-mir-8098, mmu-mir-5136, mmu-mir-214, mmu-mir-6900, mmu-mir-210, mmu-mir-5615-1, mmu-mir-686,
mmu-mir-7682, mmu-mir-3473c, mmu-mir-5130, mmu-mir-3069, mmu-mir-18a, mmu-mir-6909, mmu-mir-3077, mmu-mir-706, mmu-mir-92a-1, mmu-mir-6920, mmu-mir-217, mmu-mir-6904, mmu-mir-8108, mmu-mir-7089, mmu-mir-7082, mmu-mir-3082, mmu-mir-7646, mmu-mir-6951, mmu-mir-6406, mmu-mir-7688, mmu-mir-691, mmu-mir-7650, mmu-mir-7017, mmu-mir-6976, mmu-mir-6975,
mmu-mir-32, mmu-mir-5709, mmu-mir-6990, mmu-mir-7663, mmu-mir-615, mmu-mir-7059, mmu-mir-503, mmu-mir-143, mmu-mir-6959, mmu-mir-7651, mmu-mir-1907, mmu-mir-1949, mmu-mir-9769, mmu-mir-103-2, mmu-mir-3065, mmu-mir-132, mmu-mir-721, mmu-mir-6387, mmu-mir-20a, mmu-mir-8115, mmu-mir-3473e, mmu-mir-6371, mmu-mir-6958, mmu-mir-3967, mmu-mir-6346,
mmu-mir-6996, mmu-mir-3094, mmu-mir-6982, mmu-mir-6925, mmu-mir-6928, mmu-mir-7085, mmu-mir-340, mmu-mir-6344, mmu-mir-7027, mmu-mir-1930, mmu-mir-7213, mmu-mir-27a, mmu-mir-7036a, mmu-mir-3095, mmu-mir-3473g, mmu-mir-3083b, mmu-mir-6417, mmu-mir-7044, mmu-mir-7223, mmu-mir-1894, mmu-mir-505, mmu-mir-7662, mmu-mir-6956, mmu-mir-7659, mmu-mir-218-2,
mmu-mir-5133, mmu-mir-101c, mmu-mir-7687, mmu-mir-181d, mmu-mir-193a, mmu-mir-7237, mmu-mir-6359, mmu-mir-491, mmu-mir-7011, mmu-mir-8120, mmu-mir-429, mmu-mir-5616, mmu-mir-6541, mmu-mir-6922, mmu-mir-8112, mmu-mir-351, mmu-mir-128-1, mmu-mir-763, mmu-mir-5618, mmu-mir-3103, mmu-mir-449a, mmu-mir-6376, mmu-mir-93, mmu-mir-22, mmu-mir-7076,
mmu-mir-181c, mmu-mir-24-1, mmu-mir-12193, mmu-mir-126a, mmu-let-7g, mmu-mir-5114, mmu-mir-484, mmu-mir-7020, mmu-mir-12187, mmu-mir-6978, mmu-mir-3062, mmu-mir-1960, mmu-mir-676, mmu-mir-6516, mmu-mir-7067, mmu-mir-8116, mmu-mir-3089, mmu-mir-107, mmu-mir-5710, mmu-let-7e, mmu-mir-7001, mmu-mir-6950, mmu-mir-1945, mmu-mir-1843b, mmu-mir-12196,
mmu-mir-181b-1, mmu-mir-1958, mmu-mir-3618, mmu-mir-3966, mmu-mir-5125, mmu-mir-6970, mmu-mir-12180, mmu-mir-5134, mmu-mir-3084-2, mmu-mir-6939, mmu-mir-6349, mmu-mir-3101, mmu-mir-7661, mmu-mir-130a, mmu-mir-486a, mmu-mir-7041, mmu-mir-130c, mmu-mir-7022, mmu-mir-12181, mmu-mir-1903, mmu-mir-5101, mmu-mir-6538, mmu-mir-6374, mmu-mir-101b, mmu-mir-7655,
mmu-mir-7034, mmu-mir-7065, mmu-mir-6992, mmu-mir-152, mmu-mir-7055, mmu-mir-3071, mmu-mir-6896, mmu-mir-6908, mmu-mir-6369, mmu-mir-7229, mmu-mir-7079, mmu-mir-1839, mmu-mir-6899, mmu-mir-3535, mmu-mir-3092, mmu-mir-6984, mmu-mir-12194, mmu-mir-361, mmu-mir-6987, mmu-mir-6926, mmu-mir-6963, mmu-mir-872, mmu-mir-7023, mmu-mir-5623, mmu-mir-3064,
mmu-mir-3066, mmu-mir-3108, mmu-mir-101a, mmu-mir-1941, mmu-mir-3102, mmu-mir-324, mmu-mir-148b, mmu-mir-9-2, mmu-mir-331, mmu-mir-6955, mmu-mir-7226, mmu-mir-103-1, mmu-mir-5619, mmu-mir-6962, mmu-mir-3076, mmu-mir-3084-1, mmu-mir-5129, mmu-mir-12201, mmu-mir-106b, mmu-mir-3109, mmu-mir-207, mmu-mir-8102, mmu-mir-6241, mmu-mir-29b-2, mmu-mir-29c,
mmu-mir-7681, mmu-mir-546, mmu-mir-6901, mmu-mir-24-2, mmu-mir-7227, mmu-mir-1982, mmu-mir-6986, mmu-mir-6910, mmu-mir-7051, mmu-mir-26a-2, mmu-mir-3098, mmu-mir-27b, mmu-mir-339, mmu-mir-6769b, mmu-mir-6938, mmu-mir-7069, mmu-mir-7025, mmu-mir-199b, mmu-mir-3154, mmu-mir-30c-1, mmu-mir-7002, mmu-mir-7653, mmu-mir-6979, mmu-mir-1271, mmu-mir-1a-1,
mmu-mir-7064, mmu-mir-5100, mmu-mir-709, mmu-mir-6945, mmu-mir-33, mmu-mir-100, mmu-mir-3965, mmu-mir-139, mmu-mir-7090, mmu-mir-7050, mmu-mir-7083, mmu-mir-6967-2, mmu-mir-19a, mmu-mir-15b, mmu-mir-99a, mmu-mir-3061, mmu-mir-8094, mmu-mir-6999, mmu-mir-425, mmu-mir-707, mmu-mir-7a-1, mmu-mir-345, mmu-mir-5104, mmu-mir-664, mmu-mir-1938,
mmu-mir-125b-1, mmu-mir-1948, mmu-mir-1929, mmu-mir-320, mmu-mir-702, mmu-mir-7018, mmu-mir-7037, mmu-mir-16-2, mmu-mir-7231, mmu-mir-5104b, mmu-mir-1932, mmu-mir-6930, mmu-mir-5627, mmu-mir-5113, mmu-mir-7057, mmu-mir-3099, mmu-mir-3971, mmu-mir-7061, mmu-mir-8101, mmu-mir-677, mmu-mir-7000, mmu-mir-12202, mmu-mir-7677, mmu-mir-1247, mmu-mir-1933,
mmu-mir-7071, mmu-mir-6946, mmu-let-7a-2, mmu-mir-802, mmu-mir-1893, mmu-mir-6971, mmu-mir-6911, mmu-mir-7672, mmu-mir-5135, mmu-mir-5120, mmu-mir-204, mmu-mir-1931, mmu-mir-196b, mmu-mir-6967-1, mmu-mir-3569, mmu-mir-6916, mmu-mir-26b, mmu-mir-19b-1, mmu-mir-1902, mmu-mir-7053, mmu-mir-6952, mmu-mir-7674, mmu-mir-7046, mmu-mir-208b, mmu-mir-6345,
mmu-mir-3572, mmu-mir-23b, mmu-mir-6947, mmu-mir-1306, mmu-mir-7087, mmu-mir-5131, mmu-mir-7013, mmu-mir-1954, mmu-mir-7036b, mmu-mir-1956, mmu-mir-6377, mmu-mir-711, mmu-mir-199a-2, mmu-mir-1970c, mmu-mir-7236, mmu-mir-5110, mmu-mir-1981, mmu-mir-762, mmu-mir-8105, mmu-mir-7074, mmu-mir-7008, mmu-mir-6968, mmu-mir-6960, mmu-mir-695, mmu-mir-5121,
mmu-mir-12184, mmu-mir-1967, mmu-mir-203, mmu-mir-5122, mmu-mir-8107, mmu-mir-7042, mmu-mir-5112, mmu-mir-3067, mmu-mir-700, mmu-mir-7219, mmu-mir-12178, mmu-mir-6921, mmu-mir-7671, mmu-mir-7049, mmu-mir-6913, mmu-mir-1892, mmu-mir-761, mmu-mir-6418, mmu-mir-7005, mmu-let-7i, mmu-mir-1b, mmu-mir-3058, mmu-mir-12188, mmu-mir-3091, mmu-mir-12197,
mmu-mir-7116, mmu-mir-5098, mmu-mir-12191, mmu-let-7c-1, mmu-mir-7669, mmu-mir-7664, mmu-mir-7670, mmu-mir-1895, mmu-mir-5123, mmu-mir-7119, mmu-mir-1249, mmu-mir-8093, mmu-mir-6931, mmu-mir-17, mmu-mir-8114, mmu-mir-148a, mmu-mir-877, mmu-mir-6991, mmu-mir-133a-2, mmu-mir-7016, mmu-mir-12186, mmu-mir-6898, mmu-mir-330, mmu-mir-7009, mmu-mir-3473a,
mmu-mir-6408, mmu-mir-7685, mmu-mir-6994, mmu-mir-7225, mmu-mir-301a, mmu-mir-6914, mmu-mir-25, mmu-mir-6995, mmu-mir-7075, mmu-mir-92b, mmu-mir-704, mmu-mir-7115, mmu-mir-1955, mmu-mir-7666, mmu-mir-7220, mmu-mir-760, mmu-mir-674, mmu-mir-6929, mmu-mir-6407, mmu-mir-6905, mmu-mir-145a, mmu-mir-7052, mmu-mir-6902, mmu-mir-212, mmu-mir-3104,
mmu-mir-5107, mmu-mir-7043, mmu-mir-6988, mmu-mir-7021, mmu-mir-542, mmu-mir-7675, mmu-mir-199a-1, mmu-mir-3474, mmu-mir-5620, mmu-mir-6410, mmu-mir-6964, mmu-mir-5624, mmu-mir-181a-1, mmu-mir-191, mmu-mir-6973b, mmu-mir-190a, mmu-mir-7073, mmu-mir-7019, mmu-mir-6399, mmu-mir-203b, mmu-mir-6912, mmu-mir-9-3, mmu-mir-6977, mmu-mir-1942, mmu-mir-125a,
mmu-mir-688, mmu-mir-6948, mmu-mir-6935, mmu-mir-7578, mmu-mir-1668, mmu-mir-652, mmu-mir-449b, mmu-mir-30e, mmu-mir-1968, mmu-mir-12192, mmu-mir-7068, mmu-mir-7028, mmu-mir-719, mmu-mir-326, mmu-mir-7081, mmu-mir-6409, mmu-mir-6915, mmu-mir-28a, mmu-mir-1970b, mmu-mir-322, mmu-mir-1934, mmu-mir-574, mmu-mir-5116, mmu-mir-6966, mmu-mir-7038,
mmu-mir-5621, mmu-mir-698, mmu-mir-342, mmu-mir-670, mmu-mir-28c, mmu-mir-23a, mmu-mir-1898, mmu-mir-7026, mmu-mir-343, mmu-mir-1192, mmu-mir-7024, mmu-mir-449c, mmu-mir-1291, mmu-mir-7235, mmu-mir-8097, mmu-mir-7657, mmu-mir-7006, mmu-mir-497b, mmu-mir-3475, mmu-mir-8092, mmu-mir-6997, mmu-mir-744, mmu-mir-99b, mmu-mir-7212, mmu-mir-6943,
mmu-mir-3086, mmu-mir-3100, mmu-mir-8100, mmu-mir-7648, mmu-mir-125b-2, mmu-mir-185, mmu-mir-6998, mmu-mir-7647, mmu-mir-7652, mmu-mir-8110, mmu-mir-146b, mmu-mir-678, mmu-mir-21a, mmu-mir-7012, mmu-mir-5103, mmu-mir-6919, mmu-mir-7040, mmu-mir-697, mmu-mir-1946b, mmu-mir-3473d, mmu-mir-12185, mmu-mir-200b, mmu-mir-7088, mmu-mir-3060, mmu-mir-6907

microRNA set: Uterus
